Disease: embryonal rhabdomyosarcoma
Species: Drosophila melanogaster
Database: Alliance of Genome Resources disease annotations
Description: A rhabdomyosarcoma wherein the mesenchymally-derived malignant cells resemble the primitive developing skeletal muscle of the embryo; it occurs most often in the head and neck area or in the genital or urinary organs.
Identifier: DOID:3246
Parent terms: is a rhabdomyosarcoma; is a embryonal carcinoma
Evidence codes: IEA electronic annotation

Associated genes (1):
- Dcr-1 (Dicer-1): implicated via orthology, IEA based on DICER1 (Hsa)
